Disease: infertility
Species: Rattus norvegicus
Database: Alliance of Genome Resources disease annotations
Description: A reduced or absent capacity to reproduce.
Identifier: DOID:5223
Synonyms: male and female infertility; reproductive sterility; sterility; sub-fertility; subfertility
Parent terms: is a female reproductive system disease; is a male reproductive system disease
Child terms with annotated genes: male infertility (202)
Evidence codes: IEA electronic annotation; IMP mutant phenotype

Associated genes (23):
- Atm (ATM serine/threonine kinase): implicated, IMP PMID:28007901; IMP (Atm<m1Kyo>) PMID:27895165; IMP PMID:27895165; 1 more
- Brca2 (BRCA2, DNA repair associated): implicated, IMP PMID:12754522; IMP (Brca2<m1Uwm>) PMID:12754522
- Cdc23 (cell division cycle 23): implicated via orthology, IEA based on Cdc23 (Mmu)
- Cdkn1b (cyclin-dependent kinase inhibitor 1B): implicated, IMP PMID:30893315; IMP (Cdkn1b<em4Musc>) PMID:30893315; IMP (Cdkn1b<em1Musc>) PMID:30893315
- Csf1r (colony stimulating factor 1 receptor): implicated, IMP PMID:30249809; IMP (Csf1r<tm(EGFP)Tset>) PMID:30249809
- Esr1 (estrogen receptor 1): implicated, IMP (Esr1<em1Soar>) PMID:24506075; IMP PMID:24506075
- Esr2 (estrogen receptor 2): implicated, IMP PMID:28520870; IMP (Esr2<em1Soar>) PMID:28520870
- Gcm2 (glial cells missing transcription factor 2): implicated via orthology, IEA based on gcm (Dme)
- Gstm1 (glutathione S-transferase mu 1): implicated via orthology, IEA based on GSTM1 (Hsa)
- Gstm2 (glutathione S-transferase mu 2): implicated via orthology, IEA based on GSTM1 (Hsa)
- Hsp90ab1 (heat shock protein 90 alpha family class B member 1): implicated via orthology, IEA based on HSP90AB1 (Hsa)
- Hspa5 (heat shock protein family A (Hsp70) member 5): implicated via orthology, IEA based on HSPA5 (Hsa)
- Lefty1 (left right determination factor 1): marker via orthology, IEA based on LEFTY2 (Hsa)
- Lefty2 (Left-right determination factor 2): marker via orthology, IEA based on LEFTY2 (Hsa)
- Mei1 (meiotic double-stranded break formation protein 1): implicated via orthology, IEA based on MEI1 (Hsa)
- Mettl3 (methyltransferase 3, N6-adenosine-methyltransferase complex catalytic subunit): implicated via orthology, IEA based on mettl3 (Dre)
- Mos (MOS proto-oncogene, serine/threonine kinase): implicated via orthology, IEA based on MOS (Hsa)
- Nlrp2 (NLR family pyrin domain containing 2): implicated via orthology, IEA based on NLRP7 (Hsa)
- Pabpc1l (poly(A) binding protein, cytoplasmic 1-like): implicated via orthology, IEA based on PABPC1L (Hsa)
- Proc (protein C, inactivator of coagulation factors Va and VIIIa): implicated via orthology, IEA based on PROC (Hsa)
- Trip13 (thyroid hormone receptor interactor 13): implicated via orthology, IEA based on PCH2 (Sce)
- Tuba1c (tubulin, alpha 1C): implicated via orthology, IEA based on TUBA1C (Hsa)
- Tuba4a (tubulin, alpha 4A): implicated via orthology, IEA based on TUBA4A (Hsa)

Further genes annotated to more specific terms (201):
4933416I08Rikl Acr Actl7a Actl9 Actl9b Adamts16 Adgrg2 Agfg1 Agfg1-ps1 Ak7 Ak9 Akap3 Arl2bp Armc12 Armc2 Atg4d Aurkc Bckdk Brdt Bscl2 Cabyr Capza3 Catip Catsper1 Catspert
Ccdc146 Ccdc157 Ccdc159 Ccdc188 Ccdc34 Ccdc62 Ccin Cdc34 Cdc42bpa Cdc42bpb Cdc42bpg Cenpa Cep112 Cfap206 Cfap221 Cfap251 Cfap43 Cfap44 Cfap45 Cfap47 Cfap52 Cfap54 Cfap57 Cfap58 Cfap61
Cfap69 Cfap70 Cfap91 Cftr Cldn2 Cnot7 Cntrob Csnk2a2 Ct55 Ct55l1 Ct55l2 Cylc1 Ddx3 Ddx3x Ddx3y Dmc1 Dmrt2 Dnaaf5 Dnah1 Dnah10 Dnah12 Dnah17 Dnah2 Dnah8 Dnali1
Dnhd1 Dpy19l2 Drc1 Dynlt2b-ps1 Dzip1 Ercc1 Esrra Esrrb Esrrg Fancm Fas Fbxo43 Fkbp6 Fshb Fsip2 Ggn Gopc Gpx3 Hnrnpl Hsp90b1 Ift74 Iqcn Isyna1 Kash5 Kcnu1
Kit Klhl10 LOC120099188 LOC120099189 LOC120099190 LOC120099191 LOC120099259 LOC120099287 Lrrc23 M1ap Mast4 Meiob Mlx Mns1 Mov10l1 Msh4 Msh5 Mthfr Nanos1 Ndst1 Ndst2 Ndst3 Ndst4 Nr5a1 Nup210l
Nupr1 Pdha2 Plau Plcz1 Pmfbp1 Pnldc1 Poc1b Ppp2r3c Ppp4c Ptprd Ptprf Ptprs Qrich2 Rbbp4 Rbbp4-ps2 Rbbp4l1 Rbbp7 Rnf114 Rnf212 Rpl10l Sart3 Scaper Scnn1a Septin12 Septin4
Shoc1 Six6os1 Slc26a8 Slc6a14 Smad1 Snrpa1 Sohlh1 Spaca1 Spag17 Spata16 Spata20 Spata22 Spef2 Spink2 Srsf6 Ssx1 Ssx2 Stag3 Stk33 Sun5 Syce1 Sycp2 Sycp3 Taf4b Taf7
Taf7l Taf7l-ps1 Tdrd9 Tdrkh Tekt3 Terb1 Terb2 Tex11 Tex14 Tex15 Tsga10 Ttc21a Ttc29 Txndc8 Ube2r2 Ube2r2l2 Usp26 Usp9y Wdr19 Xrcc2 Yipf5 Yipf7 Zfp622 Zmynd15 Zpbp
Zswim7
